Organism: Homo sapiens
Source: Harmonizome dataset HPO Gene-Disease Associations
Set type: phenotype
Association: gene-phenotype associations by mapping disease genes to disease phenotypes
Measurement: association by data aggregation

Genes (16):
ADSL, CREBBP, DHCR7, HERC2, INPP5E, MGAT2, NAA10, NDE1, NGF, NTRK1, PAH, RAI1, SLITRK1, TMCO1, TMEM231, VPS13A

Set: self-mutilation
Link: http://compbio.charite.de/hpoweb/showterm?id=HP:0000742
